Organism: Mus musculus
Source: Enrichr library MGI Mammalian Phenotype 2017
Set type: genes associated with a phenotype

Genes (10):
Agtr1a, Agtr2, Atp1a2, Faah, Manba, Naglu, Nr2e1, Ntrk2, Tbr1, Zic2

Gene set: MP:0000818 abnormal amygdala morphology
